Organism: Escherichia coli K-12
Source: Gene Ontology annotations
Aspect: biological process
Evidence codes: IBA biological aspect of ancestor; IDA direct assay; IEA electronic annotation; IMP mutant phenotype

Genes annotated directly (8):
- ClpB95: involved in, IEA
- cnoX (chaperedoxin): acts upstream of or within, IDA PMID:29754824
- dnaJ (chaperone protein DnaJ): acts upstream of or within, IDA PMID:7559385 | involved in, IBA
- fkpA (peptidyl-prolyl cis-trans isomerase/OMP chaperone FkpA): acts upstream of or within, IDA PMID:18554332
- groL (chaperonin GroEL): involved in, IEA
- Hsp33: acts upstream of or within, IDA PMID:14685279 | involved in, IBA
- slyD (FKBP-type peptidyl-prolyl cis-trans isomerase SlyD): involved in, IDA PMID:16388577; IBA; IEA
- yajL (protein/nucleic acid deglycase 3): acts upstream of or within, IDA PMID:20124404; IMP PMID:20124404 | involved in, IMP PMID:20124404

Genes annotated directly: involved in, IBA (6):
cbpA, dnaK, fkpB, hscA, hscC, yegD

GO term: protein refolding
The process carried out by a cell that restores the biological activity of an unfolded or misfolded protein, using helper proteins such as chaperones.
Identifier: GO:0042026
Parent terms: is a protein folding
